Relations of Homo sapiens TANGO6 in curated interaction databases, through Pathway Commons

TANGO6 interacts with AFG2B (BioGRID) [PMID 33961781]; ALDH3B1 (BioGRID) [PMID 33961781]; AMZ1 (BioGRID) [PMID 33961781]; ATG7 (BioGRID) [PMID 33961781]; B4GALT2 (BioGRID) [PMID 33961781]; BAG2 (BioGRID) [PMID 33961781]; C6orf141 (BioGRID) [PMID 33961781]; CAPZA2 (IntAct/BioGRID) [PMID 26496610]; CDK20 (BioGRID) [PMID 33961781]; CIAO2A (BioGRID) [PMID 33961781]; CIB2 (BioGRID) [PMID 33961781]; DNAAF10 (BioGRID) [PMID 28561026]; DNAJA2 (BioGRID) [PMID 33961781]; DNAJC7 (BioGRID) [PMID 35271311]; EGLN3 (BioGRID) [PMID 26972000]; FAM167A (BioGRID) [PMID 33961781]; FBXW5 (BioGRID) [PMID 33961781]; GALNT12 (BioGRID) [PMID 33961781]; GBF1 (BioGRID) [PMID 31519766]; GPN2 (BioGRID) [PMID 33961781]; HDAC1 (BioGRID) [PMID 34709266]; HSPA8 (BioGRID) [PMID 33961781]; INF2 (BioGRID) [PMID 33961781]; KDM1A (BioGRID) [PMID 34709266]; KLF6 (IntAct/BioGRID) [PMID 35016035, 35140242].
TANGO6 interacts with KLHL14 (BioGRID) [PMID 33961781]; LOXL4 (BioGRID) [PMID 33961781]; MACF1 (IntAct/BioGRID/HPRD) [PMID 12421765]; MAGEA4 (BioGRID) [PMID 33961781]; MMP28 (BioGRID) [PMID 33961781]; MTNR1B (IntAct/BioGRID) [PMID 26514267]; NSUN5P1 (BioGRID) [PMID 33961781]; OFCC1 (BioGRID) [PMID 33961781]; P4HA2 (IntAct/BioGRID) [PMID 28514442]; PHF21A (BioGRID) [PMID 34709266]; PLEKHG7 (BioGRID) [PMID 33961781]; POLR2B (BioGRID) [PMID 35271311]; POLR2J (BioGRID) [PMID 33961781]; POLR2K (BioGRID) [PMID 35271311]; PPM1M (BioGRID) [PMID 33961781]; PTP4A3 (IntAct) [PMID 17353931]; PTPN18 (BioGRID) [PMID 33961781]; PUDP (BioGRID) [PMID 33961781]; RANGRF (BioGRID) [PMID 33961781]; RCOR1 (BioGRID) [PMID 34709266]; RPAP3 (BioGRID) [PMID 28561026]; RUVBL1 (BioGRID) [PMID 28561026, 35271311]; RUVBL2 (BioGRID) [PMID 28561026, 35271311]; SF3B3 (BioGRID) [PMID 33961781]; SNX21 (BioGRID) [PMID 33961781].
TANGO6 interacts with SOHLH1 (BioGRID) [PMID 33961781]; SULT1C4 (BioGRID) [PMID 33961781]; TFPT (BioGRID) [PMID 33961781]; TGOLN2 (BioGRID) [PMID 35696571]; TRMU (BioGRID) [PMID 33961781]; TSSK6 (BioGRID) [PMID 33961781]; UBE2S (BioGRID) [PMID 22939629]; UBE3A (IntAct/BioGRID) [PMID 29426014]; UBXN6 (BioGRID) [PMID 33961781]; UPP1 (BioGRID) [PMID 33961781]; URI1 (BioGRID) [PMID 28561026]; VIRMA (BioGRID) [PMID 29507755]; VWA2 (BioGRID) [PMID 33961781]; ZNHIT2 (BioGRID) [PMID 28561026].